mucocutaneous leishmaniasis
Homo sapiens, Alliance of Genome Resources disease annotations

A leishmaniasis that involves a chronic inflammatory process involving the nasal, pharyngeal, and laryngeal mucosa, which can lead to extensive tissue destruction, caused by protozoan parasites belonging to the genus Leishmania. The infection is characterized by granulomatous lesion which can destroy upper respiratory tract mucosa.

Identifier: DOID:9155
Synonyms: cutaneous leishmaniasis, American; Mucocutaneous Leishmaniases; mucocutaneous leishmaniasis, American; New World cutaneous leishmaniasis
Parent terms: is a cutaneous leishmaniasis; is a upper respiratory tract disease
Evidence codes: IAGP association of genotype and phenotype

Associated genes (2):
- LTA (lymphotoxin alpha): implicated, IAGP PMID:7595196
- TNF (tumor necrosis factor): implicated, IAGP PMID:7595196
